Organism: Mus musculus
Source: miEAA, miRWalk GO mature

microRNAs (8):
mmu-let-7b-5p, mmu-miR-15a-5p, mmu-miR-26a-5p, mmu-miR-324-3p, mmu-miR-340-5p, mmu-miR-541-5p, mmu-miR-758-3p, mmu-miR-9-5p

microRNA set: GO0045900 negative regulation of translational elongation
